dendritic spine morphogenesis
Mus musculus, Gene Ontology annotations

The process in which the anatomical structures of a dendritic spine are generated and organized. A dendritic spine is a protrusion from a dendrite and a specialized subcellular compartment involved in synaptic transmission.

Identifier: GO:0060997
Parent terms: is a neuron projection development; is a neuron projection morphogenesis; is a dendritic spine organization; part of dendrite morphogenesis; part of dendritic spine development
Aspect: biological process
Evidence codes: IBA biological aspect of ancestor; IDA direct assay; IEA electronic annotation; IGI genetic interaction; IMP mutant phenotype; ISO sequence orthology

Genes annotated directly (22):
- Dlg4 (discs large MAGUK scaffold protein 4): involved in, IDA PMID:20952458; ISO; IEA
- Prmt3 (protein arginine N-methyltransferase 3): involved in, ISO
- Ephb3 (Eph receptor B3): involved in, IMP PMID:14691139; IEA
- Dip2a (disco interacting protein 2 homolog A): involved in, IMP PMID:31600191
- Ephb1 (Eph receptor B1): acts upstream of or within, IMP PMID:17310244 | involved in, IMP PMID:14691139; IEA
- Dock10 (dedicator of cytokinesis 10): involved in, IMP PMID:25851601; IBA
- Pten (phosphatase and tensin homolog): involved in, IMP PMID:18082964; IMP (occurs in cerebellar cortex; occurs in cerebellum; occurs in corpus callosum) PMID:18082964; IMP PMID:21411674
- Septin7 (septin 7): acts upstream of or within, IMP (occurs in cerebral cortex neuron) PMID:24113571; IMP (occurs in brain) PMID:24113571
- Shank1 (SH3 and multiple ankyrin repeat domains 1): involved in, IMP PMID:18272690
- Wasl (WASP like actin nucleation promoting factor): involved in, IMP PMID:25851601
- Dvl1 (dishevelled segment polarity protein 1): involved in, ISO; IEA
- Ephb2 (Eph receptor B2): acts upstream of or within, IDA PMID:17310244 | involved in, IMP PMID:14691139; IEA
- Shank3 (SH3 and multiple ankyrin repeat domains 3): acts upstream of or within, IMP PMID:21558424 | involved in, IMP PMID:21167025; IMP PMID:21423165; IMP PMID:21558424
- Wnt7a (WNT family member 7A): involved in, IGI with UniProtKB:Q9WVB9 (occurs in hippocampal neuron) PMID:21670302; IEA; ISO
- Zfp365 (zinc finger protein 365): involved in, IMP PMID:25983680
- Epha5 (Eph receptor A5): involved in, ISO
- Cdc42 (cell division cycle 42): involved in, IMP PMID:25851601
- Ctnnd2 (catenin delta 2): involved in, IBA; ISO
- Hdac6 (histone deacetylase 6): acts upstream of or within, IMP (occurs in cerebral cortex neuron) PMID:24113571
- Ints6 (integrator complex subunit 6): involved in, IMP PMID:40966122
- Myo5b (myosin VB): involved in, ISO
- Pak3 (p21 (RAC1) activated kinase 3): involved in, IMP PMID:25851601
